GO term: mitochondrion
Species: Xenopus laevis
Database: Gene Ontology annotations
Description: A semiautonomous, self replicating organelle that occurs in varying numbers, shapes, and sizes in the cytoplasm of virtually all eukaryotic cells. It is notably the site of tissue respiration.
Identifier: GO:0005739
Synonyms: mitochondria
Parent terms: is a intracellular membrane-bounded organelle; part of cytoplasm
Child terms with annotated genes: mitochondrial envelope (607); mitochondrial matrix (215); mitochondrial protein-containing complex (74)
Aspect: cellular component
Further genes annotated only to more specific terms: 555
Evidence codes: IEA electronic annotation; ISS sequence or structural similarity; TAS traceable author statement

Genes annotated directly (6):
- foxo1.L (forkhead box O1 L homeolog): located in, ISS PMID:22510882
- lmnb2.L (lamin B2 L homeolog): is active in, TAS PMID:30612743; TAS (part of axon; part of retinal ganglion cell; adjacent to late endosome) PMID:30612743
- mrpl45.L (mitochondrial ribosomal protein L45 L homeolog): is active in, ISS | located in, IEA
- aifm3.L (AIF family member 3 L homeolog): located in, IEA; ISS PMID:15764604
- tbrg4.L (transforming growth factor beta regulator 4 L homeolog): located in, ISS PMID:20869947
- fastkd1.L (FAST kinase domains 1 L homeolog): located in, ISS; IEA; ISS PMID:20869947

Genes annotated directly: located in, IEA (506):
aass.L, abhd10.L, abl1.S, acadl.L, acadm.L, acadm.S, acat1.L, acat1.S, acbd3.L, acbd3.S, aco2.L, aco2.S, acod1.L, acod1lb.L, acot13.S, acsf3.S, acsm3.L, adck1.L, agtpbp1.S, agxt2.L, aifm3.S, ak3.L, ak3.S, ak4.L, ak4.S,
akap1.S, alas1.L, alas1.S, alas2.L, alas2.S, aldh18a1.L, aldh5a1.L, aldh5a1.S, aldh7a1.L, aldh7a1.S, ambra1.S, amt.L, apex1.L, apex1.S, apex2.L, apoo.L, apool.L, aqp8.L, aqp8.S, arg2.L, arg2.S, atg4b.L, atg4b.S, atp5f1a.L, atp5f1a.S,
atp5f1c.L, atp5f1c.S, atp5f1d.L, atp5f1d.S, atp5if1.L, atp5if1.S, atp5pb.L, atp5pb.S, atp5pf.L, atp5pf.S, atpaf1.S, auh.S, aurkaip1.L, aurkaip1.S, bcat2.L, bco2.L, bcs1l.L, bnip3.L, bnip3.S, bnip3l.L, bola3.S, bri3bp.L, bri3bp.S, card19.L, casp8ap2.L,
casp8ap2.S, chchd10.L, chchd3.L, chchd3.S, chchd4.L, chchd4.S, chchd5.L, cisd1.L, cisd1.S, clpx.L, clpx.S, clybl.L, cmc1.L, cmc2.L, cmc2.S, cmpk2.L, cmpk2.S, coa6.L, coq9.L, coq9.S, cox6b1.S, cskmt.L, d2hgdh.S, ddit4.L, ddit4.S,
ddx21.L, ddx21.S, dguok.L, dhtkd1.L, dhx32.L, dhx36.L, dhx36.S, diablo.S, dmgdh.L, dna2.S, dnaja1.L, dnaja1.S, dnaja3.L, dnaja3.S, dnlz.S, ears2.L, ears2.S, echdc3.L, enosf1.S, erbb4.L, erbb4.S, etfa.L, etfa.S, etfb.L, etfdh.L,
ethe1.L, etnppl.L, etnppl.S, exd2.L, exd2.S, fahd2a.L, fars2.L, fastkd2.L, fastkd3.L, fastkd5.L, fbxo7.L, fbxo7.S, fdx2.L, fdxr.L, fdxr.S, fen1.L, fen1.S, fis1.L, fkbp4.L, fkbp4.S, fkbp8.L, fxn.L, gadd45gip1.S, gars1.L, gars1.S,
gatb.L, gatc.L, gatd3.L, gck.L, gckr.L, gcsh.L, gfm1.L, gfm2.L, gldc.S, glod4.L, glrx2.L, glrx5.L, glrx5.S, gls.L, gls.S, glud1.L, glud1.S, glul.L, glull.L, glull.S, gpd2.L, gpd2.S, gpx4.L, gpx4.S, gsr.L,
gstp1.L, gtpbp3.S, hadha.L, hadha.S, hadhb.L, hadhb.S, hap1.L, hap1.S, hat1.L, hccs.L, hccs.S, hibadh.L, hibadh.S, hibch.L, hoga1.L, hsd17b8.S, hsdl1.L, hspe1.L, hspe1.S, htra2.S, iba57.S, idh3a.L, idh3a.S, idh3b.S, idh3g.S,
immp1l.L, immp1l.S, isca2.L, jtb.S, kank2.L, kank2.S, kansl2.L, kansl2.S, kansl3.L, kgd4.S, lars2.L, ldhd.L, letm2.L, letm2.S, letmd1.L, lias.S, lipt1.L, lipt2.S, lonp1.L, lrpprc.L, ltap1.L, ltap1.S, lyrm2.S, lyrm4.L, malsu1.L,
map2k1.L, map2k1.S, mars2.L, mcat.L, mcat.S, mecr.L, mecr.S, metap1d.L, mgarp.L, mgme1.L, mgme1.S, mipep.L, mipep.S, mlycd.S, mpst.L, mpst.S, mrm2.S, mrm3.L, mrpl1.L, mrpl1.S, mrpl11.L, mrpl11.S, mrpl12.L, mrpl13.S, mrpl14.L,
mrpl15.L, mrpl16.S, mrpl17.S, mrpl18.L, mrpl19.S, mrpl2.L, mrpl20.L, mrpl23.S, mrpl24.L, mrpl27.L, mrpl28.L, mrpl3.L, mrpl3.S, mrpl30.S, mrpl32.L, mrpl32.S, mrpl33.L, mrpl35.L, mrpl37.L, mrpl38.L, mrpl39.L, mrpl4.L, mrpl40.S, mrpl41.L, mrpl41.S,
mrpl42.L, mrpl42.S, mrpl43.L, mrpl44.S, mrpl46.L, mrpl46.S, mrpl47.L, mrpl48.S, mrpl49.L, mrpl51.L, mrpl52.L, mrpl52.S, mrpl53.L, mrpl54.S, mrpl58.L, mrpl58.S, mrpl9.S, mrps11.L, mrps12.L, mrps12.S, mrps15.L, mrps16.L, mrps17.L, mrps18a.L, mrps18b.L,
mrps18b.S, mrps18c.L, mrps18c.S, mrps2.L, mrps2.S, mrps24.S, mrps25.L, mrps25.S, mrps26.L, mrps27.L, mrps30.L, mrps30.S, mrps31.L, mrps31.S, mrps33.L, mrps33.S, mrps34.S, mrps5.L, mrps6.S, mrps7.L, mrps9.L, mrrf.L, mrs2.L, msrb2.L, msrb2.S,
msto1.L, mtcp1.L, mterf1.L, mterf3.S, mtfmt.L, mtfr1.L, mtfr1.S, mtfr1l.L, mtfr2.L, mthfd1l.L, mthfd2.L, mthfd2l.S, mtif3.L, mtrf1l.L, mtrfr.L, mtx3.L, mutyh.L, nadk2.S, naxe.L, ndufa13.L, ndufa2.L, ndufa8.L, ndufa8.S, ndufab1.S, ndufaf1.L,
ndufaf5.L, ndufb1.L, ndufb1.S, ndufb10.S, ndufb3.L, ndufb3.S, ndufb4.L, ndufb4.S, ndufb7.L, ndufb7.S, ndufb8.L, ndufb8.S, ndufs3.L, ndufs3.S, ndufs6.L, ndufs6.S, ndufs8.L, nfu1.S, nln.L, nr3c1.L, nr3c1.S, nsun4.L, nsun4.S, nubpl.L, ogdh.L,
osgepl1.L, otc.S, oxct1.L, oxct1.S, oxr1.L, oxr1.S, park7.L, park7.S, pck2.S, pdf.S, pdha1.L, pdha1.S, pdhb.L, pdhb.S, pdp1.L, pdp2.L, pdss1.L, pdss1.S, pet100.L, pgs1.S, phb1.L, phb1.S, phb2.L, phb2.S, pif1.L,
pisd.L, pisd.S, pisdl.L, poldip2.L, poldip2.S, polg.L, polg2.L, polrmt.L, ppm1k.L, ppm1k.S, ppp1ca.L, prelid3a.L, prickle3.L, prkaca.L, prkaca.S, prodh.L, prorp.L, pus10.S, pycr1.L, pyurf.S, qrsl1.L, rad51c.L, ralbp1.L, rap1gds1.L, rap1gds1.S,
rida.L, rida.S, rnaseh1.2.S, rnaseh1.L, rnaseh1.S, rpusd4.L, rsad1.L, rtn4ip1.L, sardh.L, sco2.S, scp2.L, sdhaf2.S, sdhd.L, sdhd.S, serac1.L, sirt4.L, slc25a19.L, slc25a26.L, slc25a29.L, slc25a29.S, slc25a3.L, slc25a3.S, slc25a32.L, slc25a4.L, slc25a4.S,
slc25a44.L, slc25a44.S, slc25a47.L, slc25a5.L, slc25a5.S, slc35f6.L, slc35f6.S, smdt1.L, smdt1.S, sqor.L, sqor.S, star.L, star.S, stard7.L, stard7.S, stoml2.L, stub1.L, stub1.S, sucla2.L, sucla2.S, suclg1.S, suclg2.L, sugct.L, taco1.S, tardbp.L,
tardbp.S, tdrkh.L, tfam.L, tfb1m.L, tgm2.L, tgm2.S, them4.L, tk2.S, tomm70.S, traf3.L, traf3.S, trak1.S, trak2.L, trit1.L, trmt10c.L, trmt10c.S, tst.L, tst.S, twnk.L, ung.L, uqcrfs1.S, uri1.L, uri1.S, vars2.L, vwa8.L,
XB22065716.L, XB5816429.L, xpnpep3.L, yrdc.L, yrdc.S, zfyve1.L

Genes annotated directly: located in, ISS; IEA (31):
abhd11.L, adhfe1.S, adss2.L, agtpbp1.L, cars2.L, ddx1.L, ecsit.S, mims1.L, ndufaf7.S, noct.L, nr4a1.L, nsun2.S, nudt6.L, nxnl1.L, ogdh.S, pi4k2a.L, ppp1cc.L, ppp1cc.S, ralbp1.S, sirt5.L, sirt5.S, slc30a7.L, slc30a7.S, slc39a9.L, slc39a9.S,
ssbp1.L, ssbp1.S, tigar.S, triap1.L, triap1.S, tsfm.L

Genes annotated directly: located in, IEA; ISS (5):
diablo.L chchd6.S ptcd2.L ptcd3.L chchd6.L

Genes annotated directly: located in, ISS (13):
- stk11.L (serine/threonine kinase 11 L homeolog)
- spata18b.S (spermatogenesis associated 18b S homeolog)
- tmem135.L (transmembrane protein 135 L homeolog)
- tp53.L (tumor protein p53 L homeolog)
- mief2.S (mitochondrial elongation factor 2 S homeolog)
- atpsckmt.S (ATP synthase c subunit lysine N-methyltransferase S homeolog)
- romo1.L (reactive oxygen species modulator 1 L homeolog)
- qtrt2.L (queuine tRNA-ribosyltransferase accessory subunit 2 L homeolog)
- gja1.L (gap junction protein alpha 1 L homeolog)
- slc25a24.S (solute carrier family 25 member 24 S homeolog)
- slc25a24.L (solute carrier family 25 member 24 L homeolog)
- myo19.S (myosin XIX S homeolog)
- psen1.L (presenilin 1 L homeolog)
